Maml1 (mastermind like transcriptional coactivator 1)
Mus musculus, RegNetwork

Targets (30):
- Cdk8 (cyclin dependent kinase 8)
- Cers2 (ceramide synthase 2)
- Cul1 (cullin 1)
- Ep300 (E1A binding protein p300)
- Fbxw7 (F-box and WD-40 domain protein 7)
- Hdac10 (histone deacetylase 10)
- Hdac3 (histone deacetylase 3)
- Hdac7 (histone deacetylase 7)
- Hes1 (hes family bHLH transcription factor 1)
- Hes5 (hes family bHLH transcription factor 5)
- Hey1 (hairy/enhancer-of-split related with YRPW motif 1)
- Hey2 (hairy/enhancer-of-split related with YRPW motif 2)
- Heyl (hairy/enhancer-of-split related with YRPW motif-like)
- Ikbkg (inhibitor of kappaB kinase gamma)
- Kat2a (K(lysine) acetyltransferase 2A)
- Kat2b (K(lysine) acetyltransferase 2B)
- Maml3 (mastermind like transcriptional coactivator 3)
- Myc (Myc proto-oncogene, bHLH transcription factor)
- Notch1 (notch 1)
- Notch2 (notch 2)
- Notch3 (notch 3)
- Notch4 (notch 4)
- Phf2 (PHD finger protein 2)
- Rbpj (recombination signal binding protein for immunoglobulin kappa J region)
- Rbpjl (recombination signal binding protein for immunoglobulin kappa J region-like)
- Snw1 (SNW domain containing 1)
- Tbl1xr1 (Tbl1x/y related 1)
- Tle3 (transducin-like enhancer of split 3)
- Tle4 (transducin-like enhancer of split 4)
- Tle6 (transducin-like enhancer of split 6)
